Organism: Homo sapiens
Source: miEAA, NPInter mature

microRNAs (5):
hsa-miR-340-3p, hsa-miR-545-3p, hsa-miR-548g-3p, hsa-miR-553, hsa-miR-9-3p

microRNA set: KIAA2018
